RBPJ (recombination signal binding protein for immunoglobulin kappa J region)
Homo sapiens, ChEA3 tissue library, cervix

Content: genes co-expressed with the factor in samples of this tissue

Co-expressed genes (300):
RIPOR2, HS3ST3B1, RPS6KA6, KCNJ3, PEAK3, RP11-217O12.1, RP11-38O23.4, EYA1, SDC3, PCYT1B, TRIM38, BTBD9, ARID3A, CD47, PCDHGA10, FBXO48, HEPACAM, SLC3A1, ZNF414, TMBIM4, MS4A2, GABBR2, CSF2RA, RP11-354K4.1, CTD-2245F17.3,
PCDH9, GPR85, SYT14, B3GAT2, DPPA4, DNMT3A, RPS27L, CRIPT, ZNF660, RP11-44M6.3, SOX11, CCDC170, CABYR, RSRC1, PLEKHA3, CALCOCO2, SCYL3, CRB1, PDGFA, ZNF688, HOXA5, PTGIR, CCR4, IL5RA, C16orf54,
RP11-113I24.1, ZNF280B, AICDA, VPS41, NTNG1, SLC11A1, MORN3, ST8SIA4, SHOX, ZNF568, RP11-15G8.1, PCDHGB6, AC010287.1, EFCAB11, KCNJ15, LEP, SAMD3, STAG2, COX6B1P7, AARD, ATP5MFP3, CTD-2269E23.4, FMO11P, RP11-703P11.1, MAP3K7CL,
BOD1P2, BSPH1, CTD-2355J17.2, CTD-2535P7.2, FTLP4, MTCO2P23, MTND1P29, OR4A12P, OR4A16, OR4C46, OR4X7P, OR52E4, OR5BM1P, OR5D3, OR5H2, OR5H5P, RBPJP5, RBPJP7, RP11-164O23.5, RP11-213N20.1, RP11-359P14.3, RP11-359P18.5, RP11-453D21.1, RP11-496B10.1, RP11-5P18.3,
RP11-603B13.1, RP11-812D23.1, RP11-90K18.1, TRAJ58, TTTY25P, AARS1P1, ABC12-47043100G14.2, ABC9-43961700F1.1, ABCB10P1, ABHD17AP8, AC002127.2, AC004386.3, AC004866.1, AC005042.1, AC005176.3, AC005357.1, AC005626.3, AC006070.12, AC006133.3, AC006133.7, AC006328.1, AC006335.10, AC006335.6, AC006366.3, AC006390.4,
AC006445.1, AC006499.9, AC006987.5, AC006989.2, AC007115.3, AC007274.2, AC007274.5, AC007322.1, AC007322.3, AC007322.5, AC007322.7, AC007742.3, AC007967.3, AC007967.4, AC008173.1, AC008622.1, AC008641.1, AC008746.10, AC008984.5, AC009121.1, AC009161.1, AC009237.13, LINC03052, AC009237.4, AC009237.5,
AC009237.6, AC009491.1, AC009491.2, AC009494.3, AC009892.2, AC009892.5, AC009892.9, AC009947.2, AC009965.1, AC010086.5, AC010141.1, AC010141.4, AC010141.6, AC010141.8, AC010153.3, AC010518.2, AC010518.3, AC010655.1, AC010731.6, AC011233.2, AC011380.1, AC011998.2, AC012005.2, AC012075.1, AC012363.1,
AC013269.5, AC013442.1, AC016694.2, AC016734.1, AC016907.2, AC016991.1, AC017019.1, AC018880.2, AC018892.8, AC018902.1, AC019185.3, AC022210.1, AC023128.2, AC023274.4, AC023274.6, AC024361.1, AC026449.1, AC037482.2, AC053503.2, AC055866.1, AC062016.1, AC063956.1, AC063956.2, AC068135.1, AC068287.1,
AC069499.1, AC073130.2, AC078899.4, AC079767.3, AC083939.1, AC084121.14, AC087499.8, AC087651.1, AC087651.2, AC091069.1, AC091304.1, AC092421.1, AC092601.1, AC092628.3, AC097463.2, AC098784.1, AC103563.2, AC103563.6, AC104389.1, AC104389.2, AC104581.1, AC105009.1, AC106883.1, AC114755.2, AC126407.1,
AC127391.3, AC133104.2, AC136896.2, AC151960.1, ACTR3BP1, ACTR3BP6, AE000659.41, AE000660.21, AF196972.10, AF228730.13, AF254982.2, AGGF1P5, AGGF1P6, AGKP1, AL049872.1, AL135842.1, AL138751.1, AL158839.1, AL162426.1, AL356135.1, AL645922.1, ALDH7A1P3, ALDH7A1P4, AMELY, AP000244.11,
AP000350.8, AP000435.3, AP000457.2, AP000567.27, AP001506.1, AP001888.1, APOBEC3AP1, ARAFP1, ARAFP3, ARL2BPP8, ARSDP1, ARSFP1, ATG4AP1, ATP5F1AP8, ATP5F1EP1, ATP5MGP5, ATP6V0E1P4, AZU1P1, BNIP3P18, BNIP3P2, BNIP3P23, BNIP3P31, BNIP3P34, BPY2, BPY2B,
BPY2C, BPY2DP, BRK1P2, LINC02914, C1QL1P1, CDRT15P5, C2orf69P3, C2orf69P4, CDRT15P2, CDX4, CDY1, CDY10P, CDY11P, CDY12P, CDY13P, CDY14P, CDY15P, CDY17P, CDY18P, CDY19P, CDY1B, CDY20P, CDY22P, CDY23P, CDY2A
